large ribosomal subunit
Caenorhabditis elegans, Gene Ontology annotations

The larger of the two subunits of a ribosome. Two sites on the ribosomal large subunit are involved in translation, namely the aminoacyl site (A site) and peptidyl site (P site).

Identifier: GO:0015934
Synonyms: ribosomal large subunit
Parent terms: is a ribosomal subunit
Child terms with annotated genes: organellar large ribosomal subunit (36); cytosolic large ribosomal subunit (48)
Aspect: cellular component
Evidence codes: IBA biological aspect of ancestor; IEA electronic annotation; ISS sequence or structural similarity

Genes annotated directly (2):
- mrpl-20 (Mitochondrial Ribosomal Protein, Large): part of, IBA
- rpl-27 (Large ribosomal subunit protein eL27): part of, ISS

Genes annotated directly: part of, IEA (10):
rpl-27A rpl-8 rpl-10a rpl-26 mrpl-30 mrpl-22 rpl-17 mrpl-32 rpl-13A mrpl-15

Further genes annotated to more specific terms (73):
mrpl-23 rpl-6 mrpl-4 rpl-36 rplp-2.1 rpl-24 mrpl-47 rpl-23 rpl-3 mrpl-28 mrps-30 rpl-32 mrpl-54 mrpl-18 rpl-29 rpl-7 rpl-9 mrpl-53 mrpl-41 mrpl-19 mrpl-2 rpl-23A.2 rpl-21 rpl-39 Y95D11A.1
rplp-2.2 rplp-0 rpl-37.2 mrpl-36 mrpl-13 rpl-10L rpl-19 rpl-23A.1 rpl-28 mrpl-11 rpl-35 mrpl-55 rpl-7A rplp-1 mrpl-16 rpl-30 rpl-11.2 mrpl-21 mrpl-9 mrpl-40 rpl-11.1 rpl-12 rpl-37.1 mrpl-51 rpl-36A
mrpl-1 mrpl-50 rpl-18 mrpl-10 rpl-38 rpl-14 rpl-15 rpl-34 mrpl-44 mrpl-12 rpl-18A mrpl-46 mrpl-49 rpl-31 rpl-35A mrps-18C rpl-13 mrpl-17 rpl-5 rpl-37A mrpl-38 rpl-4 mrpl-34
